ChIP_SALL1_21062744
Homo sapiens, Harmonizome dataset ESCAPE Omics Signatures of Genes and Proteins for Stem Cells

Study: PMID:21062744
Set type: PubMedID
Association: gene-PubMedID associations by PubMedID of publication reporting gene signature
Measurement: association by data aggregation

Genes (99):
- GNB5 (G protein subunit beta 5)
- IDH1 (isocitrate dehydrogenase (NADP(+)) 1)
- ZBTB8A (zinc finger and BTB domain containing 8A)
- CHML (CHM like Rab escort protein)
- MZT1 (mitotic spindle organizing protein 1)
- EEF1A1 (eukaryotic translation elongation factor 1 alpha 1)
- LRP6 (LDL receptor related protein 6)
- PTBP3 (polypyrimidine tract binding protein 3)
- REV3L (REV3 like, DNA directed polymerase zeta catalytic subunit)
- DNMT3L (DNA methyltransferase 3 like)
- MIS18BP1 (MIS18 binding protein 1)
- MAP7D3 (MAP7 domain containing 3)
- COBL (cordon-bleu WH2 repeat protein)
- MME (membrane metalloendopeptidase)
- RESF1 (retroelement silencing factor 1)
- GRIA4 (glutamate ionotropic receptor AMPA type subunit 4)
- PICALM (phosphatidylinositol binding clathrin assembly protein)
- SFTPD (surfactant protein D)
- TRIM24 (tripartite motif containing 24)
- PARP14 (poly(ADP-ribose) polymerase family member 14)
- AHCTF1 (AT-hook containing transcription factor 1)
- WRAP53 (WD repeat containing antisense to TP53)
- CAAP1 (caspase activity and apoptosis inhibitor 1)
- PIP4K2C (phosphatidylinositol-5-phosphate 4-kinase type 2 gamma)
- KBTBD2 (kelch repeat and BTB domain containing 2)
- PYM1 (PYM1 exon junction complex associated factor)
- GSTP1 (glutathione S-transferase pi 1)
- LRIG3 (leucine rich repeats and immunoglobulin like domains 3)
- ACBD4 (acyl-CoA binding domain containing 4)
- ZNF711 (ZFX family zinc finger ZNF711)
- YES1 (YES proto-oncogene 1, Src family tyrosine kinase)
- RTN1 (reticulon 1)
- CFL2 (cofilin 2)
- ARID5B (AT-rich interaction domain 5B)
- PHIP (PHIP subunit of CUL4-Ring ligase complex)
- NUP43 (nucleoporin 43)
- ZFP62 (ZFP62 zinc finger protein)
- CMKLR2 (chemerin chemokine-like receptor 2)
- SATB2 (SATB homeobox 2)
- ZWINT (ZW10 interacting kinetochore protein)
- HMGN5 (high mobility group nucleosome binding domain 5)
- SMC3 (structural maintenance of chromosomes 3)
- CDCA7 (cell division cycle associated 7)
- CD36 (CD36 molecule (CD36 blood group))
- INIP (INTS3 and NABP interacting protein)
- DGKA (diacylglycerol kinase alpha)
- PPIP5K1 (diphosphoinositol pentakisphosphate kinase 1)
- SOX5 (SRY-box transcription factor 5)
- TRIM33 (tripartite motif containing 33)
- CNTFR (ciliary neurotrophic factor receptor)
- DIAPH1 (diaphanous related formin 1)
- DDX3X (DEAD-box helicase 3 X-linked)
- PRSS16 (serine protease 16)
- COX18 (cytochrome c oxidase assembly factor COX18)
- FGF2 (fibroblast growth factor 2)
- TPPP3 (tubulin polymerization promoting protein family member 3)
- KDM4C (lysine demethylase 4C)
- ZBTB41 (zinc finger and BTB domain containing 41)
- BNC1 (basonuclin zinc finger protein 1)
- NNT (nicotinamide nucleotide transhydrogenase)
- KLF6 (KLF transcription factor 6)
- MTNR1A (melatonin receptor 1A)
- ELOVL6 (ELOVL fatty acid elongase 6)
- KRI1 (KRI1 homolog)
- NPTX2 (neuronal pentraxin 2)
- OMD (osteomodulin)
- GGPS1 (geranylgeranyl diphosphate synthase 1)
- WDFY2 (WD repeat and FYVE domain containing 2)
- NUDCD1 (NudC domain containing 1)
- DDX59 (DEAD-box helicase 59)
- FBXO36 (F-box protein 36)
- TIMELESS (timeless circadian regulator)
- DCBLD1 (discoidin, CUB and LCCL domain containing 1)
- TIMM9 (translocase of inner mitochondrial membrane 9)
- CCDC66 (coiled-coil domain containing 66)
- APPBP2 (amyloid beta precursor protein binding protein 2)
- ZNF616 (zinc finger protein 616)
- BORA (BORA aurora kinase A activator)
- RBPMS (RNA binding protein, mRNA processing factor)
- SPSB2 (splA/ryanodine receptor domain and SOCS box containing 2)
- AFTPH (aftiphilin)
- RTN4 (reticulon 4)
- PHTF1 (putative homeodomain transcription factor 1)
- RBM26 (RNA binding motif protein 26)
- DDX17 (DEAD-box helicase 17)
- ZFP64 (ZFP64 zinc finger protein)
- OPN3 (opsin 3)
- TLE4 (TLE family member 4, transcriptional corepressor)
- TRIP12 (thyroid hormone receptor interactor 12)
- NFRKB (nuclear factor related to kappaB binding protein)
- ECT2 (epithelial cell transforming 2)
- EVX2 (even-skipped homeobox 2)
- SCAI (suppressor of cancer cell invasion)
- DUSP12 (dual specificity phosphatase 12)
- PRSS50 (serine protease 50)
- SMURF2 (SMAD specific E3 ubiquitin protein ligase 2)
- KLHL7 (kelch like family member 7)
- FBXL20 (F-box and leucine rich repeat protein 20)
- ZNF567 (zinc finger protein 567)
